# Hnrnpd (heterogeneous nuclear ribonucleoprotein D)

Organism: Mus musculus
Source: TFLink, small- and large-scale evidence

Targets (2):
Cry1, Thy1
